Organism: Candida albicans SC5314
Source: Gene Ontology annotations
Aspect: molecular function
Evidence codes: IEA electronic annotation

Genes annotated directly (1):
- SNF2 (SWI/SNF catalytic subunit): enables, IEA

Further genes annotated to more specific terms (5):
- CAALFM_C107340WA (chromatin-remodeling ATPase)
- CAALFM_C301310WA (putative ATPase)
- FUN30
- ISW2 (DNA translocase)
- STH1

GO term: histone octamer slider activity
A chromatin remodeler activity that slides core histone octamers along chromosomal DNA.
Identifier: GO:0140751
Synonyms: histone octamer sliding activity
Parent terms: is a ATP-dependent chromatin remodeler activity
Child terms with annotated genes: nucleosome array spacer activity (6)
